Organism: Drosophila melanogaster
Source: Alliance of Genome Resources curated wild-type expression
Further genes annotated only to more specific terms: 2673

Genes expressed here (47):
- Btk (Bruton tyrosine kinase): (embryonic stage, RNA in situ) PMID:17923096
- htl (heartless): (embryonic stage, RNA in situ) PMID:17923096
- Amph (Amphiphysin): (embryonic stage 13, immunohistochemistry) PMID:11733051; (embryonic stage 12, immunohistochemistry) PMID:11733051; 8 more
- Cyt-b5 (Cytochrome b5): (embryonic stage 4, RNA in situ) PMID:17923096
- Ptr (Patched-related): (embryonic stage, RNA in situ) PMID:17923096
- Nin (Ninein): (embryonic cycle 6, RNA in situ) PMID:17923096; (embryonic stage 4, RNA in situ) PMID:17923096; 10 more
- cathD (cathepsin D): (embryonic stage, RNA in situ) PMID:17923096
- Gp150 (Gp150): (embryonic stage, RNA in situ) PMID:17923096
- par-6 (par-6): (embryonic stage 15, immunohistochemistry) PMID:11146625; (embryonic stage 13, immunohistochemistry) PMID:11146625; 10 more
- CycB (Cyclin B): (embryonic cycle 5, RNA in situ) PMID:17923096; (embryonic stage 3, RNA in situ) PMID:17923096; 10 more
- scb (scab): (embryonic stage, RNA in situ) PMID:17923096
- hrg (hiiragi): (embryonic stage 5, RNA in situ) PMID:17923096; (embryonic stage 2, RNA in situ) PMID:17923096; 10 more
- fra (frazzled): (embryonic stage, RNA in situ) PMID:17923096
- Apc2 (Adenomatous polyposis coli 2): (embryonic stage 5, immunohistochemistry) PMID:10559900; (early extended germ band stage, immunohistochemistry) PMID:10559900; 15 more
- stwl (stonewall): (embryonic stage 4, RNA in situ) PMID:17923096
- sog (short gastrulation): (embryonic stage, RNA in situ) PMID:17923096
- run (runt): (embryonic stage 4, RNA in situ) PMID:17923096; (embryonic stage, RNA in situ) PMID:17923096
- prd (paired): (embryonic stage, RNA in situ) PMID:17923096
- Ste12DOR (Stellate 12D orphon): (embryonic cycle 7, RNA in situ) PMID:17923096; (embryonic stage 5, RNA in situ) PMID:17923096; 10 more
- Plp (Pericentrin-like protein): (embryonic cycle 4, RNA in situ) PMID:17923096; (embryonic stage 2, RNA in situ) PMID:17923096; 10 more
- crb (crumbs): (embryonic stage, RNA in situ) PMID:17923096
- hry (hairy): (embryonic stage, RNA in situ) PMID:17923096
- scra (scraps): (embryonic stage 4, RNA in situ) PMID:17923096; (embryonic stage 4, immunohistochemistry) PMID:17923096; 1 more
- dlg1 (discs large 1): (embryonic stage 5, RNA in situ) PMID:17923096
- bib (big brain): (embryonic stage, RNA in situ) PMID:17923096
- kuk (kugelkern): (embryonic cycle 6, RNA in situ) PMID:17923096; (embryonic stage 1, RNA in situ) PMID:17923096; 11 more
- CG42232 (uncharacterized protein): (embryonic stage, RNA in situ) PMID:17923096
- odd (odd skipped): (embryonic stage 4, RNA in situ) PMID:17923096; (embryonic stage, RNA in situ) PMID:17923096
- Patj (patj): (embryonic stage 6, RNA in situ) PMID:17923096
- kay (kayak): (embryonic stage 11, RNA in situ) PMID:12701108; (embryonic stage 10, RNA in situ) PMID:12701108; 4 more
- Cip4 (Cdc42-interacting protein 4): (embryonic stage 13, immunohistochemistry) PMID:20554864; (embryonic stage 16, immunohistochemistry) PMID:20554864
- Mmp2 (Matrix metalloproteinase 2): (day 1 of adulthood, in situ reporter) PMID:20412776
- Taf4 (TBP-associated factor 4): (embryonic stage 4, RNA in situ) PMID:17923096
- mira (miranda): (embryonic stage 5, RNA in situ) PMID:17923096
- ush (u-shaped): (embryonic stage, RNA in situ) PMID:17923096
- l(1)G0289 (lethal (1) G0289): (embryonic stage, RNA in situ) PMID:17923096
- cno (canoe): (embryonic stage 3, RNA in situ) PMID:17923096
- Ama (Amalgam): (embryonic stage, RNA in situ) PMID:17923096
- Mmp1 (Matrix metalloproteinase 1): (embryonic stage 13, RNA in situ) PMID:12530966
- pins (partner of inscuteable): (embryonic cycle 7, RNA in situ) PMID:17923096; (embryonic cycle 4, RNA in situ) PMID:17923096; 10 more
- IA-2 (IA-2 protein tyrosine phosphatase): (embryonic stage, RNA in situ) PMID:17923096
- nullo (nullo): (embryonic stage 4, RNA in situ) PMID:17923096
- rib (ribbon): (embryonic stage 4, RNA in situ) PMID:17923096
- verm (vermiform): (embryonic stage, RNA in situ) PMID:17923096
- kis (kismet): (embryonic stage, RNA in situ) PMID:17923096
- smo (smoothened): (embryonic stage, RNA in situ) PMID:17923096
- Cen (Centrocortin): (embryonic stage, RNA in situ) PMID:17923096

Structure: epithelium
Portion of tissue, that consists of one or more layers of cells with distinct apical-basal polarity, connected to each other by cell junctions.
Identifier: FBbt:00007005
Parent terms: is a portion of tissue
Child terms with annotated genes: epithelial cell (716); ventral neuroectoderm (105); cuboidal/columnar epithelium (1730); squamous epithelium (415); epithelial furrow (236); epithelial tube (1134); gonadal sheath epithelium (2); ejaculatory duct epithelium (4)
